Gene set: actin cytoskeleton (GO:0015629)
Species: Caenorhabditis elegans
Database: WormEnrichr library GO Cellular Component GeneRIF
Set type: genes linked to the term through PubMed papers that mention both

Genes (39):
abl-1 aipl-1 ani-1 aqp-8 atn-1 cas-2 ccm-3 ced-10 chc-1 chdp-1 cyk-4 eff-1 epn-1 erm-1 exc-6 fhod-1 fln-1 hsf-1 lin-39 mab-5 mig-13 mig-2 msi-1 pat-10 plc-1
rin-1 rpm-1 sem-5 sma-5 syg-1 unc-33 unc-54 unc-60 unc-70 unc-82 unc-87 vab-10 wve-1 zen-4
